Disease: papilloma
Species: Danio rerio
Database: Alliance of Genome Resources disease annotations
Description: A cell type benign neoplam that is composed of epithelial tissue on papillae of vascularized connective tissue.
Identifier: DOID:2615
Synonyms: papillomas; papillomatoses; papillomatosis
Parent terms: is a cell type benign neoplasm; is a squamous cell neoplasm
Child terms with annotated genes: recurrent respiratory papillomatosis (44); focal nonepidermolytic palmoplantar keratoderma (7); choroid plexus papilloma (1); skin papilloma (38); inverted papilloma (6)
Evidence codes: IEA electronic annotation

Associated genes (14):
- cdkn1a (cyclin dependent kinase inhibitor 1A): marker via orthology, IEA based on CDKN1A (Hsa)
- pla2g4aa (phospholipase A2, group IVAa (cytosolic, calcium-dependent)): marker via orthology, IEA based on Pla2g4a (Rno)
- pla2g4ab (phospholipase A2, group IVAb (cytosolic, calcium-dependent)): marker via orthology, IEA based on Pla2g4a (Rno)
- ptges (prostaglandin E synthase): marker via orthology, IEA based on Ptges (Rno)
- ptgs2a (prostaglandin-endoperoxide synthase 2a): implicated via orthology, IEA based on PTGS2 (Hsa)
- ptgs2b (prostaglandin-endoperoxide synthase 2b): implicated via orthology, IEA based on PTGS2 (Hsa)
- serpina1 (serpin peptidase inhibitor, clade A (alpha-1 antiproteinase, antitrypsin), member 1): marker via orthology, IEA based on SERPINA3 (Hsa)
- serpina1l (serine (or cysteine) proteinase inhibitor, clade A (alpha-1 antiproteinase, antitrypsin), member 1, like): marker via orthology, IEA based on SERPINA3 (Hsa)
- serpina7 (serpin peptidase inhibitor, clade A (alpha-1 antiproteinase, antitrypsin), member 7): marker via orthology, IEA based on SERPINA3 (Hsa)
- si:ch211-186e20.7 (si:ch211-186e20.7): marker via orthology, IEA based on SERPINA3 (Hsa)
- tap1 (transporter 1, ATP-binding cassette, sub-family B (MDR/TAP)): implicated via orthology, IEA based on TAP1 (Hsa)
- zgc:113828 (zgc:113828): marker via orthology, IEA based on SERPINA3 (Hsa)
- zgc:174259 (zgc:174259): marker via orthology, IEA based on SERPINA3 (Hsa)
- zgc:174260 (zgc:174260): marker via orthology, IEA based on SERPINA3 (Hsa)

Further genes annotated to more specific terms (92):
- ccl20a.3 (C-C motif chemokine ligand 20a, duplicate 3)
- ccl20a.4 (C-C motif chemokine ligand 20a, duplicate 4)
- ccl20b (C-C motif chemokine ligand 20b)
- ccl20l (C-C motif chemokine ligand 20-like)
- cd28 (CD28 molecule)
- cib1 (calcium and integrin binding 1 (calmyrin))
- cxcr4a (C-X-C motif chemokine receptor 4a)
- cxcr4b (C-X-C motif chemokine receptor 4b)
- cyt1 (type I cytokeratin, enveloping layer)
- cyt1l (type I cytokeratin, enveloping layer, like)
- foxp3a (forkhead box P3a)
- foxp3b (forkhead box P3b)
- hgfa (hepatocyte growth factor a)
- hgfb (hepatocyte growth factor b)
- ifnphi2 (interferon phi 2)
- ifnphi3 (interferon phi 3)
- il10 (interleukin 10)
- il12ba (interleukin 12Ba)
- il12bb (interleukin 12B, b)
- il21 (interleukin 21)
- il4 (interleukin 4)
- il6 (interleukin 6 (interferon, beta 2))
- kdr (kinase insert domain receptor (a type III receptor tyrosine kinase))
- krt17 (keratin 17)
- krt91 (keratin 91)
- krt92 (keratin 92)
- krt96 (keratin 96)
- krt97 (keratin 97)
- mhc2d8.45b1 (major histocompatibility complex class II d8.45b1)
- mhc2dab (major histocompatibility complex class II DAB gene)
- mhc2dbb (major histocompatibility complex class II DBB gene)
- mhc2dcb (major histocompatibility complex class II DCB gene)
- mhc2dgb (major histocompatibility complex class II DGB gene)
- myd88 (MYD88 innate immune signal transduction adaptor)
- nlrb5 (NOD-like receptor family B, member 5)
- nlrc11 (NLR family, CARD domain containing 11)
- nlrc7 (NLR family CARD domain containing 7)
- nlrc8 (NLR family CARD domain containing 8)
- nlrc9 (NLR family CARD domain containing 9)
- nlrp1 (NLR family pyrin domain containing 1)
- nlrp12l (NLR family pyrin domain containing 12-like)
- nlrp3 (NLR family pyrin domain containing 3)
- nlrp3l2 (NLR family pyrin domain containing 3-like 2)
- ptpn11a (protein tyrosine phosphatase non-receptor type 11a)
- ptpn11b (protein tyrosine phosphatase non-receptor type 11b)
- ptpn6 (protein tyrosine phosphatase non-receptor type 6)
- rhoh (ras homolog family member H)
- rnh1 (ribonuclease/angiogenin inhibitor 1)
- serpinf1 (serpin peptidase inhibitor, clade F (alpha-2 antiplasmin, pigment epithelium derived factor), member 1)
- si:ch211-133h13.1 (si:ch211-133h13.1)
- si:ch211-149a19.3 (si:ch211-149a19.3)
- si:ch211-181d7.1 (si:ch211-181d7.1)
- si:ch211-181d7.2 (si:ch211-181d7.2)
- si:ch211-187g4.1 (si:ch211-187g4.1)
- si:ch211-196h16.5 (si:ch211-196h16.5)
- si:ch211-207e19.2 (si:ch211-207e19.2)
- si:ch211-226o13.1 (si:ch211-226o13.1)
- si:ch211-241b2.5 (si:ch211-241b2.5)
- si:ch211-76m11.3 (si:ch211-76m11.3)
- si:ch73-24k9.2 (si:ch73-24k9.2)
- si:ch73-286h23.3 (si:ch73-286h23.3)
- si:dkey-11n14.1 (si:dkey-11n14.1)
- si:dkey-121n8.5 (si:dkey-121n8.5)
- si:dkey-121n8.7 (si:dkey-121n8.7)
- si:dkey-165e24.1 (si:dkey-165e24.1)
- si:dkey-230i18.2 (si:dkey-230i18.2)
- si:dkey-23k10.2 (si:dkey-23k10.2)
- si:dkey-26m3.3 (si:dkey-26m3.3)
- si:dkey-71l4.3 (si:dkey-71l4.3)
- si:dkey-71l4.4 (si:dkey-71l4.4)
- si:dkey-7i4.1 (si:dkey-7i4.1)
- si:dkey-82i20.1 (si:dkey-82i20.1)
- si:dkeyp-100h4.1 (si:dkeyp-100h4.1)
- si:dkeyp-15a6.2 (si:dkeyp-15a6.2)
- si:dkeyp-77c4.1 (si:dkeyp-77c4.1)
- tgfb1a (transforming growth factor, beta 1a)
- tgfb1b (transforming growth factor, beta 1b)
- tlr2 (toll-like receptor 2)
- tlr3 (toll-like receptor 3)
- tlr4ba (toll-like receptor 4b, duplicate a)
- tlr7 (toll-like receptor 7)
- tlr8a (toll-like receptor 8a)
- tlr8b (toll-like receptor 8b)
- tlr9 (toll-like receptor 9)
- tmc6b (transmembrane channel-like 6b)
- tmc8 (transmembrane channel-like 8)
- tnfa (tumor necrosis factor a (TNF superfamily, member 2))
- tnfb (tumor necrosis factor b (TNF superfamily, member 2))
- tnfrsf18 (tumor necrosis factor receptor superfamily, member 18)
- tp53 (tumor protein p53)
- vegfaa (vascular endothelial growth factor Aa)
- vegfab (vascular endothelial growth factor Ab)
